Gene list: MP_DECREASED_CIRCULATING_TOTAL_PROTEIN_LEVEL
Species: Mus musculus
Database: MSigDB 2026.2.Mm, Mammalian Phenotype Ontology
Description: total circulating protein level below the normal range
Exact source: MP:0005567

Members (175):
Aak1, Acbd5, Acsl5, Acy3, Ada, Adgrb3, Adnp2, Akap7, Akap9, Aldh2, Amfr, Anp32b, Ap1ar, Arhgap42, Arl5c, Arpc4, Ash2l, Atg4b, Atp13a3, Atp5mk, Baz1b, Bend7, Bloc1s4, Boc, Btbd1,
Calcoco1, Ccl3, Ccnt1, Ceacam3, Cep19, Chaf1b, Chd7, Cldn12, Clock, Col16a1, Col4a2, Col4a5, Comt, Cpap, Cracdl, Ctdspl, Ctsa, Cxcl14, Cyb561, Dbn1, Dbnl, Dcakd, Dennd5b, Dll1, Dnah1,
Dpp3, Dsg2, Dusp26, Efcab7, Elk4, Esco1, Etv6, Evc2, Fbxl19, Fbxl3, Fbxo11, Fkbp9, Gc, Gcdh, Ggnbp2, Gna11, Gnb2, Gse1, Gzf1, H2-T24, H2ab3, H2az1, Hibadh, Hnrnpab, Hycc1,
Il2ra, Itgb8, Jak1, Kcne3, Kdm4b, Kif21b, Kiss1r, Klf16, Lamb2, Ldlrad1, Lonrf2, Loxl1, Lrrfip1, Ltbp1, Lypla1, Magel2, Man2b2, Mgat2, Miga2, Mir129-2, Mmaa, Myl12b, Myzap, Nagk, Neu1,
Nfic, Nlrp2, Nme7, Nrxn1, Oaz2, Parvb, Peak1, Pear1, Pes1, Pex3, Pgam5, Pkd1, Pkn2, Pla2g4e, Plvap, Pmepa1, Ppie, Prss53, Psd3, Psmc2, Psmd5, Rab28, Rabgap1, Rcc2, Relb,
Rhpn1, Rint1, Rnf10, Rnf180, Rrbp1, Rundc3a, Scube3, Sdc4, Sema3f, Sidt2, Sik1, Slc29a3, Slc35d1, Slc38a10, Smarcb1, Snip1, Spg11, Sptbn1, Sun1, Synrg, Sytl3, Tarbp1, Tars3, Tbc1d2b, Tctn3,
Tex261, Tff1, Timm8a1, Tmem116, Tmem161b, Tmem167, Tns2, Topors, Tram1, Tram2, Trex1, Tspoap1, Ubr1, Ubxn1, Usp54, Vkorc1l1, Vpreb3, Wbp1l, Wdr45, Wwox, Ywhab, Zfand3, Zfand6, Zfp558, Zmpste24
